Organism: Homo sapiens
Source: Enrichr library PFOCR Pathways 2023
Set type: genes read from a pathway figure of a published paper
Resource: https://pfocr.wikipathways.org/

Genes (17):
CGAS, OPA1, MFN2, MEN1, FOXO1, NRF1, PPARGC1A, TRF, PINK1, TBK1, NFE2L2, TFAM, FIS1, TF, TLR9, SIRT1, FOXO3

Gene list: PMC6283278 F2
Study: PMC6283278
